# GOBP_PROTEIN_O_LINKED_GLYCOSYLATION_VIA_N_ACETYLGALACTOSAMINE

Organism: Homo sapiens
Source: MSigDB 2026.2.Hs, GO biological process

protein O-linked glycosylation via N-acetylgalactosamine

Members (35):
GALNT16 GALNT7 GALNT11 GCNT4 ST6GAL1 GALNT9 ST3GAL2 CHST4 GALNT10 GALNT5 GCNT3 GALNT14 GALNTL6 ST3GAL4 GCNT1 GALNT12 ST3GAL3 B4GALT5 GALNT1 ST6GALNAC2 GALNT13 GALNT6 XXYLT1 GALNT2 A4GNT
GALNT4 GALNT3 GALNT18 GALNT8 GALNT17 ST6GALNAC4 GALNT15 POMGNT1 ST3GAL1 B3GNT6

Exact source: GO:0016266
